Organism: Gallus gallus
Source: Gene Ontology annotations
Aspect: molecular function
Evidence codes: IEA electronic annotation

Genes annotated directly (1):
- PDE1A (phosphodiesterase 1A): enables, IEA

GO term: calmodulin-activated 3',5'-cyclic-GMP phosphodiesterase activity
Catalysis of the reactions: nucleoside 3',5'-cyclic GMP + H2O = GMP + H+; this activity is activated by binding to calcium-bound calmodulin.
Identifier: GO:0048101
Synonyms: calcium- and calmodulin-regulated cGMP-specific phosphodiesterase activity; calcium- and calmodulin-regulated cyclic-GMP phosphodiesterase activity; calcium/calmodulin-regulated cGMP-specific phosphodiesterase activity
Parent terms: is a 3',5'-cyclic-GMP phosphodiesterase activity
